Organism: Rattus norvegicus
Source: Gene Ontology annotations
Aspect: biological process
Evidence codes: IBA biological aspect of ancestor; IDA direct assay; IEA electronic annotation; ISO sequence orthology; ISS sequence or structural similarity

Genes annotated directly (10):
- Sct (secretin): involved in, IDA PMID:19805236
- Aqp4 (aquaporin 4): involved in, IDA PMID:21251984; ISS; IEA; ISO
- Aqp11 (aquaporin 11): involved in, ISS; IBA; ISO
- Anxa7 (annexin A7): acts upstream of or within, ISO
- Cln3 (CLN3 lysosomal/endosomal transmembrane protein, battenin): involved in, ISO
- Slc6a12 (solute carrier family 6 member 12): involved in, IDA PMID:20394832
- Aqp1 (aquaporin 1): involved in, ISS; ISO
- Sctr (secretin receptor): involved in, ISS; ISO
- Aqp12a (aquaporin 12A): involved in, IBA
- Fshr (follicle stimulating hormone receptor): acts upstream of or within, ISO

GO term: intracellular water homeostasis
A homeostatic process involved in the maintenance of a steady state level of water within a cell.
Identifier: GO:0009992
Synonyms: cellular water homeostasis
Parent terms: is a cell volume homeostasis; is a intracellular chemical homeostasis
